rna methylation
Homo sapiens, Harmonizome dataset GO Biological Process Annotations 2015

Posttranscriptional addition of a methyl group to either a nucleotide or 2'-O ribose in a polyribonucleotide. Usually uses S-adenosylmethionine as a cofactor. (Gene Ontology, GO_0001510)

Link: http://amigo.geneontology.org/amigo/term/GO:0001510
Set type: biological process

Genes (42):
FTSJ3, DIMT1, FTSJ1, EMG1, BCDIN3D, TRMT10A, MEPCE, TFB1M, WTAP, TRMT61B, TARBP1, TRMT2B, METTL2A, TRMT1, RNMT, MRM1, NSUN2, CMTR2, TGS1, TFB2M, MRM3, HENMT1, TRMT61A, CMTR1, METTL15,
FBL, TRMT5, MRM2, ALKBH8, METTL14, TRMT1L, METTL2B, TRMT2A, TRDMT1, METTL25B, NSUN4, METTL16, METTL3, TRMT13, SAMTOR, WDR4, METTL1
